Gene set: Higher expression in VTA
Species: Homo sapiens
Database: Enrichr library Enrichr Users Contributed Lists 2020
Set type: gene lists contributed by users
Resource: https://maayanlab.cloud/Enrichr

Genes (336):
ACAA2, ACAT1, ACLY, ACSL4, ADCYAP1, ADGRL2, ADRA1B, ADRB2, AGTR2, AKIRIN2, AKR1B1, AKR1C1, AKR1C2, AKR1C3, AKR1C4, ALAD, ALCAM, ALDH2, ALDH5A1, ALPL, ANKRA2, ANXA1, AP1B1, AP2B1, APBA2,
APBB3, ARF6, ARL6IP4, ARRDC1, ASL, ASPH, ATP6V0A1, BCAR1, BCL7B, BDNF, BTG2, C1R, CACNA1D, CACNA2D1, CACNG1, CALB1, CALCA, CALR, CARTPT, CAST, CAT, CBFA2T2, CBY1, CCDC117, CCKAR,
CCND1, CCND2, CCT3, CD14, CD82, CD9, CDH2, CDK14, CDK16, CDO1, CHD2, CHN2, CHRM3, CHURC1, CNN3, COL2A1, COMT, COPB1, COPB2, CPQ, CPT1A, CRH, CRHBP, CTBP1, CTSH,
CWC25, CX3CL1, CYB5R3, DAPK2, DBN1, DBP, DCN, DCTN1, DDAH1, DDX39B, DECR2, DLG1, DMBT1, DNAJB1, DRD3, EIF2B2, EIF4E2, EIF5B, ENDOD1, FANCE, FCER1A, FDX1, FEV, FGF9, FGGY,
FIS1, FZD1, GABBR2, GADD45A, GCH1, GCK, GDI1, GFRA2, GGCX, GGH, GHRH, GIPR, GLRA2, GNAS, GNPAT, GPALPP1, GPD2, GPR20, GPX3, GRB10, GRM3, GRM4, GRN, GRP, GSK3A,
GSTM1, GSTM2, GSTM5, HAX1, HCRTR2, HIKESHI, HMOX2, HNF1A, HPCA, HPCAL1, HSPA5, HSPB1, IDE, IGF1, IGF2, IGHE, IGKC, IRF1, ITGA7, ITPR3, IVD, JAG2, JUN, KANK2, KCNC2,
KDR, KHDRBS1, KLF6, KRT18, KXD1, LAMC1, LGALS3BP, LIN7B, LPL, LRPAP1, LZTR1, MAOA, MARCKS, MC3R, MCHR1, MCM6, MED6, MMP11, MRPL58, MSMO1, MUC1, MUC2, MYDGF, MYH3, MYL12A,
MYL12B, MYLK2, NAA16, NCAM1, NDUFAF3, NDUFB1, NDUFC2, NDUFC2-KCTD14, NEFH, NEFL, NEFM, NEK7, NENF, NEXN, NFASC, NFE2L2, NFIB, NFKBIA, NICN1, NNAT, NNT, NOTCH1, NPTN, NR3C1, NR3C2,
NR4A2, NRCAM, NRXN1, NSDHL, NSUN4, NTF3, NUCB1, NUP107, NUP155, NUP37, NUP50, NUP88, OAT, OLFM1, OPCML, P2RX2, PAFAH1B1, PAK2, PAK3, PARP2, PCSK2, PCSK7, PDE4B, PDGFRA, PDIA6,
PDLIM5, PEX12, PHF3, PI4KB, PIGL, PIGR, PIK3CD, PITPNB, PLCD4, PLEKHA8, PLEKHA8P1, PLOD2, PLOD3, PMP22, PNCK, PNRC2, POLR2I, POR, POU2F3, PPIL3, PPP3R1, PPP6C, PRKCD, PRKCG, PSAT1,
PSME1, PTPMT1, PTPRA, PTPRR, QPCT, RAB28, RAB34, RAB3B, RAF1, RALGAPA1, RAP1B, RAP1BL, RBM10, RNF130, RPL11, RPL18, RPL19, RPL24, RPL27A, RPS11, RPS15, RRAGA, RSAD2, S100A4, SAMD1,
SCG2, SCG3, SCHIP1, SCN9A, SCP2, SCTR, SLC11A2, SLC25A10, SLC25A26, SLC32A1, SLC5A6, SLC6A2, SLC6A6, SLC7A3, SOD1, SORBS2, SORD, SPINT2, SPRR1A, SRD5A1, SSR4, ST3GAL2, ST6GAL1, ST8SIA3, STAMBP,
STK10, STK25, STX7, SYN1, TACR3, TAF9B, TEDDM1, TFF3, THBD, TLE1, TMBIM6, TMED10, TMEM214, TMEM255B, TMSB4X, TNRC6B, TOMM6, TOR1AIP1, TPM1, TRPC4, TXN2, TXNIP, TYRO3, UBE2G1, UBE2Q2,
UGDH, UGT8, USO1, USP19, UTRN, VGF, WDR35, WDR74, XPNPEP1, YBX3, YWHAE
